Organism: Homo sapiens
Source: Enrichr library Rummagene signatures
Set type: gene sets mined from supplementary tables of open-access papers
Resource: https://rummagene.com/

Labelled up (485):
ABCA6, ABCA7, ABCA9, ABCC2, ACSM1, ACYP2, ADAM28, ADAMTS13, ADCY4, AFF3, AGRN, AKAP13, AKAP9, ALDH2, ALPL, AMIGO2, AMY1A, AMY1B, AMY1C, AMY2A, AMY2B, ANGPTL1, ANKHD1, ANKHD1-EIF4EBP3, ANKRD10,
ANKRD12, AREG, ARFGEF2, ARG1, ARHGAP6, ARHGAP8, ARHGEF40, ARMH1, ARRDC3, ARSI, ATM, ATOSA, ATP2A3, ATP6V1G1, ATXN1, B3GNT4, B4GALT7, BACH1, BAZ2B, BCL2L11, BCL6, BIRC2, BMPR2, BRI3, BRPF3,
BSDC1, BTG2, C1QTNF12, C1QTNF6, CABP4, CACFD1, CALCOCO1, CAMK2N1, CAPN3, CARNS1, CASZ1, CATSPERG, CBFA2T3, CCDC146, CCDC159, CCDC186, CCDC200, CCDC57, CCDC85C, CCDC88A, CD244, CD79A, CDK14, CDK17, CDKN1B,
CDNF, CFL2, CHRM4, CKAP4, CLCF1, CLMN, CMPK2, CNDP1, CNOT6L, CNR1, COL1A1, COQ10A, CORO2B, CPEB2, CPEB4, CPED1, CR2, CRACR2B, CREBRF, CRY2, CSGALNACT1, CSGALNACT2, CSH1, CSH2, CSHL1,
CSRNP1, CTC1, CTSF, CTSO, CTSS, CTSW, CTSZ, CUBN, CYP2E1, CYTH4, DAPK2, DDR2, DDX60, DEF8, DENND5B, DGKG, DLEC1, DNAH1, DNAJC4, DOP1A, DRC2, E2F5, EDNRB, EIF2AK3, EML6,
ENC1, ENTPD4, EPHX1, EPSTI1, ERGIC1, ERMN, ERO1B, ESR2, EVI2B, EVI5, FAAH, FAM209A, FAM209B, FAM229A, FBXL17, FBXO10, FBXO2, FBXO32, FBXO39, FBXO44, FBXW7, FCGR2A, FCGRT, FCHSD2, FHIP2B,
FOS, FOSB, FOXO3, GAB1, GABARAP, GAL3ST4, GAMT, GAPT, GCNT2, GGT7, GH1, GH2, GNMT, GNRH1, GOLGA4, GPER1, GTF2IRD2, GTF2IRD2B, GTPBP1, H1-10, HAS3, HBA1, HBA2, HBP1, HELZ2,
HOMER3, ID1, IDUA, IFI44, IFI44L, IFIH1, IFIT3, IL10RA, IL13RA1, IL1RN, IL23A, IL6ST, IRAK2, IRF1, IRF9, ISG20, ITM2B, JAKMIP3, JARID2, JMJD7-PLA2G4B, JMY, JUN, KAT2B, KCNAB1, KCNH2,
KCNJ11, KIF13A, KIFC2, KIZ, KLC4, KLF10, KLHDC1, KLHL24, L3HYPDH, L3MBTL4, LAG3, LAMA5, LAPTM4A, LGALS3BP, LGALS9, LGALS9B, LGALS9C, LHX3, LIN7B, LMBRD1, LMF1, LMNTD2, LRP1, LRRK1, LRRN2,
LTA, LY9, MACO1, MAML2, MAP3K10, MAP4K3, MAPK8IP3, MAPKAPK2, MARCHF6, MARCHF8, MBD5, MBNL2, MBTPS1, MCC, MCL1, MDK, MED13L, MEF2D, MEGF6, MIA3, MIB2, MILR1, MLXIP, MMP17, MORN1,
MRNIP, MS4A1, MSI2, MST1, MST1L, MTCL2, MTHFR, MTSS2, MUC20, MX1, MX2, MXD4, MXRA8, MYO15B, MYOM1, MZF1, N4BP2L1, NCOA3, NEB, NECAP1, NGLY1, NIBAN3, NLGN3, NLRP1, NLRP3,
NLRP6, NOD2, NOL4L, NR1D2, NSF, NUAK2, OPRL1, OR52N4, OSBPL2, OSMR, OTUD1, P2RX1, PARP12, PARP14, PARVG, PATL2, PBXIP1, PCED1A, PCMTD1, PDCD1, PELI1, PFKFB2, PGGHG, PHF1, PHF11,
PHYHD1, PINK1, PIP5KL1, PLA2G4B, PLAC8, PLAC9, PLCE1, PLCH2, PLCL2, PLD4, PLEKHM1, PLXND1, PNPLA7, PNRC1, POPDC2, POU6F1, PPP1R2, PPP1R2B, PPP1R2P1, PPP1R9B, PRICKLE1, PRRT2, PSAP, PTCH2, PTPRS,
PWWP2B, RAB15, RAB30, RALGPS1, RALGPS2, RAP1GAP, RAPGEF2, RASSF6, RBM44, RENBP, REPIN1, REPS2, RGCC, RGS1, RGS18, RHBDF2, RIMKLB, RIPK1, RIPOR3, RNASET2, RNF103, RNF144B, RNF215, RREB1, RSAD2,
RSPH1, RTL5, RUBCN, RUNX1, S1PR2, SAMD12, SAT1, SAT2, SCARF2, SCART1, SCIMP, SCML4, SEC31B, SEL1L3, SELENOM, SEMA4C, SERTAD1, SERTAD3, SESN1, SIK1, SIPA1L3, SLC15A2, SLC30A4, SLC35D2, SLC35E2A,
SLC35E2B, SLC45A3, SLC49A4, SLC6A16, SMIM14, SMPD3, SMTNL1, SNN, SNX30, SOCS3, SP100, SPAG4, SPARC, SPRY3, SPTBN2, SPTBN5, SQSTM1, SRGAP3, SSBP2, ST3GAL5, STARD5, STRC, STRCP1, STX5, SUCO,
SULT1A1, SULT1A2, SULT1A3, SULT1A4, SYNE2, SYNPO, SYTL1, TAF4B, TAGAP, TAS1R3, TBC1D9, TCEANC, TCF7L2, TCP11L2, TENT5A, TEP1, TESK2, THSD1, TIMP2, TLE3, TMED4, TMEM134, TMEM150A, TMEM175, TMEM255A,
TNFRSF10A, TNFRSF10B, TNFRSF10C, TNFRSF10D, TNFRSF13C, TNFRSF14, TNK2, TNNT3, TNR, TNS3, TNXA, TNXB, TOGARAM1, TP53INP1, TPH1, TPRG1L, TRIM50, TSC1, TSHZ2, TSPAN32, TTC17, TTC21A, TTC3, UBA7, UBE2F,
UBE2QL1, UBL3, ULK1, UNC93B1, UPB1, USF1, USP18, USP41P, VAMP2, VMAC, VPREB3, VSIR, WDFY1, WDR81, WDR86, WHAMM, WHRN, XAF1, XRN1, YPEL3, YPEL5, ZBED6, ZBTB22, ZBTB4, ZCCHC24,
ZFP36, ZHX2, ZKSCAN7, ZMAT3, ZNF358, ZNF775, ZNF852, ZNRF2, ZSCAN18, ZSWIM8

Gene list: PMC8102200-41375 2021 1234 MOESM6 ESM.xlsx-two-step-down-up-Unnamed 0
Study: PMC8102200
